Organism: Xenopus tropicalis
Source: Gene Ontology annotations
Aspect: molecular function
Evidence codes: IBA biological aspect of ancestor

Genes annotated directly (1):
- slc13a2 (solute carrier family 13 member 2): enables, IBA

GO term: fumarate transmembrane transporter activity
Enables the transfer of fumarate from one side of a membrane to the other. Fumarate is a key intermediate in metabolism and is formed in the TCA cycle from succinate and converted into malate.
Identifier: GO:0015138
Parent terms: is a C4-dicarboxylate transmembrane transporter activity
